protein localization to phagophore assembly site
Sus scrofa, Gene Ontology annotations

Any process in which a protein is transported to, or maintained at, the phagophore assembly site (PAS).

Identifier: GO:0034497
Synonyms: protein localisation to phagophore assembly site; protein localization to PAS
Parent terms: is a intracellular protein localization; part of autophagosome assembly
Aspect: biological process
Evidence codes: IBA biological aspect of ancestor; IEA electronic annotation; ISS sequence or structural similarity

Genes annotated directly (4):
- ATG4B (autophagy related 4B cysteine peptidase): involved in, IEA
- ATG4D (autophagy related 4D cysteine peptidase): involved in, IEA; ISS
- RAB33B (RAB33B, member RAS oncogene family): involved in, IEA
- WIPI2 (WD repeat domain, phosphoinositide interacting 2): involved in, IEA

Genes annotated directly: involved in, IBA (6):
- LRBA (LPS responsive beige-like anchor protein)
- PACS2 (phosphofurin acidic cluster sorting protein 2)
- WIPI1 (WD repeat domain, phosphoinositide interacting 1)
- WDR45 (WD repeat domain 45)
- ATG9B (autophagy related 9B)
- ATG9A (autophagy related 9A)
